DNA ligase activity
Schizosaccharomyces pombe, Gene Ontology annotations

Catalysis of the formation of a phosphodiester bond between the 3'-hydroxyl group at the end of one DNA chain and the 5'-phosphate group at the end of another. This reaction requires an energy source such as ATP or NAD+.

Identifier: GO:0003909
Parent terms: is a ligase activity, forming phosphoric ester bonds; is a catalytic activity, acting on DNA
Child terms with annotated genes: DNA ligase (ATP) activity (3)
Aspect: molecular function
Evidence codes: IDA direct assay; IEA electronic annotation; IMP mutant phenotype

Genes annotated directly (3):
- adl1 (DNA ligase): enables, IEA
- cdc17 (ATP-dependent DNA replication ligase Cdc17): enables, IMP PMID:3011605; IDA PMID:469945; IMP PMID:597860; IEA
- lig4 (DNA repair ligase Lig4): enables, IEA
